# lidocaine

Organism: Homo sapiens
Source: Harmonizome dataset GeneRIF Biological Term Annotations
Set type: biological term
Association: gene-biological term associations from literature-supported statements describing functions of genes
Measurement: association by literature curation

The monocarboxylic acid amide resulting from the formal condensation of N,N-diethylglycine with 2,6-dimethylaniline. (Chemical Entities of Biological Interest Ontology, CHEBI_6456)

Genes (9):
IL1RN IL1B CYP3A4 TRPA1 SCN9A SCN5A KCNN4 KCNA2 CXCL8
